Organism: Gallus gallus
Source: miEAA, miRBase Seed family mature

microRNAs (1):
gga-miR-6663-5p

microRNA set: UUGCUGU
